# negative regulation of translation

Organism: Caenorhabditis elegans
Source: Gene Ontology annotations
Aspect: biological process
Evidence codes: IBA biological aspect of ancestor; IEA electronic annotation; IGI genetic interaction; IMP mutant phenotype; ISS sequence or structural similarity; TAS traceable author statement

Any process that stops, prevents, or reduces the frequency, rate or extent of the chemical reactions and pathways resulting in the formation of proteins by the translation of mRNA or circRNA.

Genes annotated directly (15):
- lin-41 (Protein lin-41): involved in, IMP PMID:25261697; IMP PMID:28111013; IMP PMID:30910805
- cgh-1 (ATP-dependent RNA helicase cgh-1): involved in, IMP PMID:18692039; IBA; IEA
- puf-6 (Pumilio domain-containing protein 6): involved in, ISS PMID:11858839
- ifet-1 (Translational repressor ifet-1): involved in, IMP PMID:23264733; IBA
- fbf-1 (Fem-3 mRNA-binding factor 1): involved in, IGI with fbf-2 PMID:15454534
- gld-1 (Female germline-specific tumor suppressor gld-1): involved in, IMP (has input gna-2) PMID:15105376; IMP PMID:22152485
- oma-2 (CCCH-type zinc finger protein oma-2): involved in, IMP PMID:25261697
- let-711 (CCR4-NOT transcription complex subunit let-711): involved in, IMP PMID:18692039; IEA
- gcn-1 (TOG domain-containing protein): acts upstream of or within negative effect, IMP (has input gpdh-1) PMID:23076791
- fog-2 (F-box domain-containing protein): involved in, TAS PMID:11076749
- mex-3 (Growth-regulating factor;K Homology domain-containing protein): involved in, IMP PMID:8861906
- sup-26 (RRM domain-containing protein): involved in, IMP PMID:20921392
- fbf-2 (Fem-3 mRNA-binding factor 2): involved in, IGI with fbf-1 PMID:15454534
- oma-1 (CCCH-type zinc finger protein oma-1): involved in, IMP PMID:25261697
- puf-9 (PUM-HD domain-containing protein): involved in, ISS PMID:11858839

Genes annotated directly: involved in, IEA (17):
C35D6.4, ccch-1, ccch-2, ccch-5, dct-13, F38C2.7, gla-3, mex-1, mex-5, mex-6, moe-3, pie-1, pos-1, Y116A8C.19, Y116A8C.20, Y60A9.3, ZC190.4

Genes annotated directly: involved in, IBA (9):
- patr-1 (Protein PAT1 homolog 1)
- Y38E10A.8 (Protein kinase domain-containing protein)
- rpl-13A (Large ribosomal subunit protein uL13)
- mrpl-13 (Ribosomal protein L13)
- C23G10.2 (RutC family protein C23G10.2)
- nos-2 (Nanos-type domain-containing protein)
- nos-1 (Nanos-type domain-containing protein)
- ncl-1 (B box-type domain-containing protein;B-box type zinc finger protein ncl-1;RING-type E3 ubiquitin transferase)
- pek-1 (Eukaryotic translation initiation factor 2-alpha kinase pek-1)

Further genes annotated to more specific terms (12):
ain-1, ain-2, cpb-1, cpb-2, cpb-3, dap-1, F54B8.4, gcn-2, gyf-1, rack-1, ZK512.4, zyg-1

Identifier: GO:0017148
Synonyms: down regulation of protein biosynthetic process; down-regulation of protein biosynthetic process; downregulation of protein biosynthetic process; negative regulation of protein anabolism; negative regulation of protein biosynthesis; negative regulation of protein biosynthetic process
Parent terms: is a regulation of translation; is a negative regulation of gene expression; is a negative regulation of protein metabolic process
Regulates: negatively regulates translation
Child terms with annotated genes: negative regulation of translational elongation (2); negative regulation of translational initiation (6); negative regulation of cytoplasmic translation (5)
